positive regulation of polynucleotide adenylyltransferase activity
Mus musculus, Gene Ontology annotations

Any process that activates or increases the frequency, rate or extent of polynucleotide adenylyltransferase activity.

Identifier: GO:1904247
Synonyms: positive regulation of adenosine triphosphate:ribonucleic acid adenylyltransferase activity; positive regulation of AMP polynucleotidylexotransferase activity; positive regulation of ATP-polynucleotide adenylyltransferase activity; positive regulation of ATP:polynucleotide adenylyltransferase activity; positive regulation of ATP:polynucleotidylexotransferase activity; positive regulation of NTP polymerase activity
Parent terms: is a positive regulation of catalytic activity; is a regulation of transferase activity
Aspect: biological process
Evidence codes: IMP mutant phenotype

Genes annotated directly (1):
- Pabpn1 (poly(A) binding protein, nuclear 1): involved in, IMP PMID:22844456
